Thrombophilia
Homo sapiens, Enrichr library GeDiPNet 2023

Set type: genes associated with a disease
Resource: http://gedipnet.bicnirrh.res.in/

Genes (25):
- AGGF1 (angiogenic factor with G-patch and FHA domains 1)
- ANK1 (ankyrin 1)
- DLD (dihydrolipoamide dehydrogenase)
- EPB42 (erythrocyte membrane protein band 4.2)
- F13A1 (coagulation factor XIII A chain)
- F2 (coagulation factor II, thrombin)
- F5 (coagulation factor V)
- F8 (coagulation factor VIII)
- F9 (coagulation factor IX)
- FGA (fibrinogen alpha chain)
- GATA2 (GATA binding protein 2)
- HABP2 (hyaluronan binding protein 2)
- HRG (histidine rich glycoprotein)
- MTHFR (methylenetetrahydrofolate reductase)
- MYD88 (MYD88 innate immune signal transduction adaptor)
- PIGA (phosphatidylinositol glycan anchor biosynthesis class A)
- PLAT (plasminogen activator, tissue type)
- PROC (protein C, inactivator of coagulation factors Va and VIIIa)
- PROS1 (protein S)
- SERPINA10 (serpin family A member 10)
- SERPIND1 (serpin family D member 1)
- SLC4A1 (solute carrier family 4 member 1 (Diego blood group))
- SPTA1 (spectrin alpha, erythrocytic 1)
- SPTB (spectrin beta, erythrocytic)
- THBD (thrombomodulin)
